Organism: Homo sapiens
Source: DSigDB
Evidence: text mining of abstracts

Genes named with it (1):
- BBS9 (Bardet-Biedl syndrome 9): PMID 23234141, 23420755, 23454679, 24929551, 24969529

Compound: Geniposidic acid
